PMC10273736__F3
Homo sapiens, Harmonizome dataset PFOCR Pathway Figure Associations 2024

Review of Duhuo Jisheng decoction mechanisms in intervertebral disc degeneration in vitro and animal studies (Pathway Figure Optical Character Recognition, )

Study: PMC10273736
Link: https://pfocr.wikipathways.org/figures/PMC10273736__F3.html
Set type: pathway
Association: protein-pathway associations extracted from figures in published literature
Measurement: association by literature curation

Genes (15):
DAXX, TRADD, MAX, JUND, TAB2, ECSIT, SRF, CD14, ELK1, NLK, TNF, CDC25B, HP, FAS, MYD88
